Organism: Homo sapiens
Source: CellMarker 2.0
Tissue: Undefined
Condition: normal

Marker genes (20):
- CD41a: experiment (PMID 22952951)
- CD9 (CD9 molecule): company (PMID )
- CST3 (cystatin C): experiment (PMID 34587478)
- GP1BA (glycoprotein Ib platelet subunit alpha): company (PMID ); experiment (PMID 18436865, 22952951)
- GP1BB (glycoprotein Ib platelet subunit beta): company (PMID )
- GP5 (glycoprotein V platelet): reported as CD42d; company (PMID )
- GP9 (glycoprotein IX platelet): reported as CD42a; company (PMID ); experiment (PMID 32614947)
- IL3RA (interleukin 3 receptor subunit alpha): reported as CD123; company (PMID )
- ITGA2B (integrin subunit alpha 2b): company (PMID )
- ITGA6 (integrin subunit alpha 6): reported as CD49f; company (PMID )
- ITGAV (integrin subunit alpha V): reported as CD51; company (PMID )
- ITGB3 (integrin subunit beta 3): reported as CD61; company (PMID )
- MPL (MPL proto-oncogene, thrombopoietin receptor): reported as CD110; company (PMID )
- NECTIN2 (nectin cell adhesion molecule 2): reported as CD112; company (PMID )
- PECAM1 (platelet and endothelial cell adhesion molecule 1): reported as CD31; company (PMID )
- PF4 (platelet factor 4): experiment (PMID 32614947, 34587478)
- POU5F1 (POU class 5 homeobox 1): reported as OCT4; experiment (PMID 22952951)
- PPBP (pro-platelet basic protein): experiment (PMID 34587478)
- SELP (selectin P): reported as CD62P; company (PMID )
- SOX2 (SRY-box transcription factor 2): experiment (PMID 22952951)

Cell type: Megakaryocyte, Undefined
Cell Ontology: CL:0000556
Papers: Downregulation of signal transducer and activator of transcription 5 (STAT5) in CD34+ cells promotes megakaryocytic development, whereas activation of STAT5 drives erythropoiesis. Stem cells (Dayton, Ohio) 2008 (PMID 18436865) | Human endometrial stromal stem cells differentiate into megakaryocytes with the ability to produce functional platelets. PloS one 2012 (PMID 22952951) | Two ellagic acids isolated from roots of Sanguisorba officinalis L. promote hematopoietic progenitor cell proliferation and megakaryocyte differentiation. Molecules (Basel, Switzerland) 2014 (PMID 24879588) | Exploring genetic interaction manifolds constructed from rich single-cell phenotypes. Science (New York, N.Y.) 2019 (PMID 31395745) | Single-cell analyses and machine learning define hematopoietic progenitor and HSC-like cells derived from human PSCs. Blood 2020 (PMID 32614947) | Single-cell analysis of COVID-19, sepsis, and HIV infection reveals hyperinflammatory and immunosuppressive signatures in monocytes. Cell reports 2021 (PMID 34587478)
